Gene set: Protein NR0B1-20362541
Species: Mus musculus
Database: Enrichr library ESCAPE
Study: PMID:20362541
Set type: gene sets from embryonic stem cell studies: binding targets, perturbation responses, interactions and screen hits
Resource: http://www.maayanlab.net/ESCAPE/

Genes (9):
Pou5f1, Ogt, Wdr5, Rif1, Sall1, Esrrb, Prmt1, Sall4, Snw1
